PHAL
Caenorhabditis elegans, WormBase anatomy annotations

Phasmid neurons, probably chemosensory

Identifier: WBbt:0004366
Parent terms: is a lumbar left ganglion neuron; is a PHA; part of phasmid left sensillum

Genes expressed here (108):
- acc-2 (Acetylcholine-gated chloride channel subunit acc-2): WBPaper00049020
- amx-1 (Lysine-specific histone demethylase 1B homolog): WBPaper00050558
- arl-13 (ADP-ribosylation factor-like protein 13B): WBPaper00024444 | enriched, WBPaper00065841
- arl-6 (ADP-ribosylation factor-like protein 6): WBPaper00024444
- bra-1 (MYND-type domain-containing protein): WBPaper00004784
- ceh-14 (LIM/homeobox protein ceh-14): WBPaper00003981; WBPaper00042307; WBPaper00060123; 1 more
- ceh-19 (Homeobox protein ceh-19): WBPaper00041911; WBPaper00060123
- ceh-23 (Homeobox protein ceh-23): WBPaper00060123 | enriched, WBPaper00065841
- che-2 (WD_REPEATS_REGION domain-containing protein): WBPaper00003761 | enriched, WBPaper00065841
- che-3 (Cytoplasmic dynein 2 heavy chain 1): WBPaper00004136 | enriched, WBPaper00065841
- che-7 (Innexin): WBPaper00034741
- ckr-1 (G-protein coupled receptors family 1 profile domain-containing protein): WBPaper00062141
- clhm-1 (Calcium homeostasis modulator protein): WBPaper00043972
- cnx-1 (Calnexin): WBPaper00026928
- coq-8 (Atypical kinase coq-8, mitochondrial): WBPaper00027036
- daf-4 (Cell surface receptor daf-4;Serine/threonine-protein kinase receptor;receptor protein serine/threonine kinase): uncertain, WBPaper00004282
- del-4 (Amiloride-sensitive sodium channel): WBPaper00053550
- djr-1.2 (Glutathione-independent glyoxalase DJR-1.2): WBPaper00041086
- dkf-1 (Serine/threonine-protein kinase dkf-1): WBPaper00027322
- dmsr-1 (G-protein coupled receptor dmsr-1): WBPaper00050831
- dop-5 (G-protein coupled receptors family 1 profile domain-containing protein): WBPaper00050525
- dop-6 (G-protein coupled receptors family 1 profile domain-containing protein): WBPaper00050525; WBPaper00060815
- dyf-3 (Clusterin-associated protein 1 homolog): WBPaper00024960 | enriched, WBPaper00065841
- eat-4 (Major facilitator superfamily (MFS) profile domain-containing protein;putative vesicular glutamate transporter eat-4): WBPaper00044482; WBPaper00060815
- egl-43 (Zinc finger protein egl-43): WBPaper00003422
- exc-7 (RRM domain-containing protein): WBPaper00058767
- flp-15 (FMRF-Like Peptide): WBPaper00024197
- flp-34 (FMRF-Like Peptide): WBPaper00059878 | enriched, WBPaper00065841
- flp-4 (FMRF-Like Peptide): WBPaper00024197 | enriched, WBPaper00065841
- flp-7 (TPMQRSSMVRF-amide 2): enriched, WBPaper00065841 | uncertain, WBPaper00024197
- fut-1 (Alpha-(1,3)-fucosyltransferase fut-1): WBPaper00029194
- gcy-12 (Receptor-type guanylate cyclase gcy-12): WBPaper00002839; WBPaper00048635
- gcy-17 (Receptor-type guanylate cyclase gcy-17): WBPaper00027174
- goa-1 (Guanine nucleotide-binding protein G(o) subunit alpha): WBPaper00002141
- gpa-1 (Guanine nucleotide-binding protein alpha-1 subunit): WBPaper00003453; WBPaper00003465; WBPaper00060815
- gpa-13 (Guanine nucleotide-binding protein alpha-13 subunit): WBPaper00003465; WBPaper00060815
- gpa-14 (Guanine nucleotide-binding protein alpha-14 subunit): WBPaper00003465
- gpa-15 (Guanine nucleotide-binding protein alpha-15 subunit): WBPaper00003465
- gpa-2 (Guanine nucleotide-binding protein alpha-2 subunit): WBPaper00002707
- gpa-3 (Guanine nucleotide-binding protein alpha-3 subunit): WBPaper00002707; WBPaper00024365; WBPaper00060815 | enriched, WBPaper00065841
- gpa-6 (Guanine nucleotide-binding protein alpha-6 subunit): WBPaper00024365
- gpc-1 (Guanine nucleotide-binding protein subunit gamma): WBPaper00060815 | enriched, WBPaper00065841
- hlh-29 (BHLH domain-containing protein): WBPaper00029063
- ida-1 (Receptor-type tyrosine-protein phosphatase-like ida-1): WBPaper00004433
- ift-81 (Intraflagellar transport protein 81 homolog): WBPaper00030726 | enriched, WBPaper00065841
- inx-13 (Innexin): WBPaper00034741
- inx-19 (Innexin-19): WBPaper00041675; WBPaper00060815
- K07C11.10 (BBSome-interacting protein 1): WBPaper00024994
- kqt-3 (Potassium voltage-gated channel subfamily KQT member 1): WBPaper00025059 | enriched, WBPaper00065841
- lin-11 (Protein lin-11): WBPaper00003025; WBPaper00060815
- lin-41 (Protein lin-41): WBPaper00061922
- lite-1 (High-energy light unresponsive protein 1): WBPaper00046411 | enriched, WBPaper00065841
- mapk-15 (Mitogen-activated protein kinase 15): WBPaper00051560; WBPaper00053550
- mec-12 (Detyrosinated tubulin alpha-3 chain): WBPaper00064660
- mir-124 (ncRNA): WBPaper00035973
- mir-234 (ncRNA): WBPaper00056892
- mks-5 (Protein fantom): WBPaper00039789 | enriched, WBPaper00065841
- myrf-1 (Myelin regulatory factor homolog 1, N-terminal): WBPaper00040293
- ncr-1 (NPC intracellular cholesterol transporter 1 homolog 1): WBPaper00024550
- ncs-1 (Neuronal calcium sensor 1): WBPaper00004666
- nekl-1 (non-specific serine/threonine protein kinase): WBPaper00049300 | enriched, WBPaper00065841
- nlp-14 (Neuropeptide-Like Protein): WBPaper00004975; WBPaper00003915; WBPaper00042229
- nlp-58 (Neuropeptide-Like Protein): WBPaper00061368
- nlp-7 (Neuropeptide-like protein 7): WBPaper00003915; WBPaper00004975; WBPaper00035424 | enriched, WBPaper00065841
- nphp-1 (Nephrocystin-1-like protein): WBPaper00024994; WBPaper00025076
- nphp-4 (uncharacterized protein): WBPaper00024994; WBPaper00025076 | enriched, WBPaper00065841
- npr-1 (Neuropeptide receptor npr-1): WBPaper00005512
- npr-5 (G-protein coupled receptors family 1 profile domain-containing protein): WBPaper00033064
- ocr-2 (Ion transport domain-containing protein): WBPaper00005350; WBPaper00060815 | enriched, WBPaper00065841
- odr-3 (Guanine nucleotide-binding protein alpha-17 subunit): enriched, WBPaper00065841 | uncertain, WBPaper00024365
- odr-4 (Odorant response abnormal protein 4): WBPaper00003063; WBPaper00044965
- odr-8 (Ufm1-specific protease): WBPaper00044965
- osm-10 (Major sperm protein): WBPaper00003360; WBPaper00003408; WBPaper00060815 | enriched, WBPaper00065841
- osm-3 (Osmotic avoidance abnormal protein 3): WBPaper00002154
- osm-6 (Intraflagellar transport protein 52 C-terminal domain-containing protein): WBPaper00002980 | enriched, WBPaper00065841
- osm-9 (Ion transport domain-containing protein): WBPaper00002930
- pdf-1 (Pigment dispersing factor homolog pdf-1): WBPaper00035124
- pdf-2 (Pigment dispersing factor homolog pdf-2): WBPaper00035124
- pdfr-1 (Calcitonin receptor-like protein 1): WBPaper00031656; WBPaper00041718
- peli-1 (Protein pellino): WBPaper00040183
- pkc-1 (Protein kinase C;Protein kinase C-like 1B): WBPaper00001919
- pnc-1 (nicotinamidase): WBPaper00045161
- rgs-3 (RGS domain-containing protein;Regulator of G-protein signaling rgs-3): WBPaper00028963
- ser-3 (G-protein coupled receptors family 1 profile domain-containing protein): WBPaper00028562
- sgk-1 (Serine/threonine-protein kinase sgk-1): WBPaper00013413
- sid-3 (Tyrosine-protein kinase sid-3): WBPaper00044287
- snai-1 (C2H2-type domain-containing protein): WBPaper00044287
- sra-12 (Serpentine receptor class alpha-12): uncertain, WBPaper00060815
- sra-39 (Serpentine receptor class alpha-39): WBPaper00024667
- srab-20 (Serpentine Receptor, class AB (Class A-like)): WBPaper00024667
- srb-6 (Serpentine receptor class beta-6): WBPaper00002314; WBPaper00026633; WBPaper00060815
- srd-16 (G-protein coupled receptors family 1 profile domain-containing protein): WBPaper00024671
- srg-13 (Serpentine receptor class gamma-13): WBPaper00002314; WBPaper00055112
- srh-15 (Serpentine Receptor, class H): WBPaper00053510; WBPaper00060815 | enriched, WBPaper00065841
- srh-18 (Serpentine Receptor, class H): WBPaper00045214
- srh-74 (Serpentine Receptor, class H): WBPaper00050558
- srh-79 (Serpentine Receptor, class H): WBPaper00053510; WBPaper00060815
- srp-2 (Serpin domain-containing protein): WBPaper00006476
- srx-105 (7TM GPCR serpentine receptor class x (Srx) domain-containing protein): WBPaper00053510; WBPaper00060815 | enriched, WBPaper00065841
- sul-2 (Sulfatase N-terminal domain-containing protein): WBPaper00060837
- tax-6 (Serine/threonine-protein phosphatase 2B catalytic subunit): WBPaper00005148
- tbb-4 (Tubulin beta-4 chain): WBPaper00036195
- tmc-1 (Transmembrane channel-like protein 1): WBPaper00041946
- trpa-1 (Ion transport domain-containing protein;Transient receptor potential cation channel subfamily A member 1 homolog): WBPaper00029313
- tub-1 (Tubby protein homolog 1): WBPaper00026699 | enriched, WBPaper00065841
- unc-103 (Cyclic nucleotide-binding domain-containing protein;Potassium voltage-gated channel unc-103): WBPaper00005799
- unc-9 (Innexin;Innexin unc-9): WBPaper00034741
- Y55D5A.1 (Mediator complex subunit 8): WBPaper00024994

Genes expressed here: WBPaper00060815 (4):
- arrd-4 (Arrestin C-terminal-like domain-containing protein)
- gpa-11 (Guanine nucleotide-binding protein alpha-11 subunit)
- gpa-18 (G Protein, Alpha subunit)
- lad-2 (Ig-like domain-containing protein;Neuroglian)

Genes expressed here: WBPaper00024994 | enriched, WBPaper00065841 (5):
C33A12.4, dyf-11, jbts-14, maph-9, R102.2

Genes expressed here: WBPaper00053510 | enriched, WBPaper00065841 (6):
- sra-14 (G protein-coupled receptor)
- srg-25 (Serpentine receptor class gamma)
- srh-130 (Serpentine Receptor, class H)
- sri-21 (Serpentine Receptor, class I)
- srw-145 (G-protein coupled receptors family 1 profile domain-containing protein)
- str-84 (Serpentine receptor class r-10)

Genes expressed here: WBPaper00053510 (25):
srxa-7, sre-43, str-114, srh-269, sru-2, str-90, srh-71, srab-11, srsx-29, srz-45, srm-2, srv-27, srh-270, srh-218, srsx-28, sre-27, srb-17, srh-211, sru-12, srz-1, sru-30, srd-10, srx-14, srab-8, sri-26

Genes expressed here: WBPaper00060123 (17):
ceh-100, ceh-20, ceh-21, ceh-30, ceh-38, ceh-39, ceh-41, ceh-44, ceh-48, ceh-58, ceh-74, ceh-82, ceh-88, ceh-89, nsy-7, unc-62, zfh-2

Genes expressed here: enriched, WBPaper00065841 (165):
amt-3, anoh-1, B0222.1, bbs-1, bbs-2, bbs-4, bbs-5, bbs-8, bbs-9, C01G12.7, C02H6.3, C04F6.7, C25E10.11, C27A7.3, C27A7.8, C30H6.12, C34B4.5, C49A1.1, ccep-290, ceh-57, che-11, che-13, cyp-33C11, daf-10, dgs-1,
dmsr-9, dyf-1, dyf-13, dyf-18, dyf-19, dyf-2, dyf-5, dyf-6, enpp-1, F07B10.4, F10E9.1, F13H10.9, F14D7.12, F14F9.3, F15A4.5, F20G2.6, F21H7.16, F27C1.11, F27C1.13, F28D1.6, F36H9.2, F38B7.10, F38B7.11, F41E7.9, F44G4.7,
F47B10.3, F47G4.5, F48E3.9, F49E12.8, F54E2.5, F54E2.9, F56C3.4, F57B1.1, F57C7.4, F57F4.2, F59A3.13, F59B10.2, famh-161, flp-25, fmi-1, gcp-2.2, H12D21.11, H41C03.3, idpa-1, ift-139, ift-20, ift-74, ifta-1, ifta-2, ins-18,
K04D7.6, K08H10.10, lgc-20, linc-56, lurp-3, M04D8.5, M04D8.7, M163.5, mks-2, mks-3, mks-6, nekl-4, nhr-157, nhr-167, nlp-88, npr-45, nssp-63, osm-1, osm-12, osm-5, R02F11.2, R10F2.4, rom-2, rpi-1, scd-2,
sra-37, sra-38, srb-2, srb-3, sre-42, sre-54, srh-129, srh-21, srh-230, srh-28, srh-30, sri-30, sri-45, srlf-33, srsx-27, sru-1, sru-32, sru-7, srv-15, srx-125, srx-129, srx-38, srz-4, sto-1, str-135,
T01A4.9, T01C8.3, T02G5.3, T06G6.3, T23B3.6, T28F3.9, tat-6, tba-5, tkr-2, tmem-17, tmem-218, tsp-4, tsp-5, ttll-11, twk-25, W05F2.7, W09H1.1, wdr-54, wdr-60, xbx-3, xbx-5, xbx-9, Y102A11A.2, Y102A11A.9, Y22D7AL.16,
Y38F1A.4, Y51A2B.2, Y53G8AL.1, Y55F3C.17, Y57A10C.9, Y62H9A.10, Y73B6A.16, Y9C2UA.1, ZC13.2, ZC132.11, ZC132.3, ZC132.9, zchc-1A, ZK105.8, ZK813.5

Genes expressed here: uncertain, WBPaper00053510 (6):
- srt-70 (Serpentine Receptor, class T)
- srab-9 (Serpentine Receptor, class AB (Class A-like))
- srh-5 (Serpentine Receptor, class H)
- srh-7 (Serpentine Receptor, class H)
- sri-5 (Serpentine Receptor, class H;Serpentine Receptor, class T)
- srh-240 (Serpentine Receptor, class H)
